# sex chromosome

Organism: Homo sapiens
Source: Harmonizome dataset COMPARTMENTS Text-mining Protein Localization Evidence Scores
Set type: cellular component
Association: protein-cellular component associations from automated text-mining of biomedical literature
Measurement: association by text-mining

A chromosome involved in sex determination. (Gene Ontology, GO_0000803)

Genes (576):
SRY, AMELY, AMELX, ZFY, DMRT1, ZFX, SHOX, TSPY3, TSPY10, TSPY1, CDY1B, DAZ2, DAZ1, RPS4Y1, CDY2A, PRKY, PGK1, MSL2, RBMY1A1, SOX3, USP9Y, AR, CDY1, RPS4X, KRTAP9-3,
UTY, PRKX, DAZL, FMR1, CD99, NDP, STS, KDM5C, IKBKG, CHD1, COL4A5, SYCP1, RBMX, VCX3B, VCX, VCX2, ATP5F1A, DDX3Y, MSL3, MAOA, SOX9, VCX3A, PTER, RBMXL1, ZNF41,
RPS6KA6, ANOS1, H2AX, G6PD, HSFY1, HSFY2, SYCP3, SERPINA6, VCY1B, VCY, BRCA1, XG, SPRY3, MECP2, ARSF, ZNF674, ARSD, SBNO1, PRR20A, PRR20E, PRR20C, DAZ3, ZNF271P, ARMCX5, PHKG1,
GPRASP3, NR1I2, SMPX, UBE2R2, SLC25A6, OTC, GPRASP2, CSDE1, GABRA3, MACROH2A1, CSTF2T, ELP1, F9, CACNA1F, MLH1, HPRT1, GLA, ST14, FOXL2, CDKL5, SPO11, EBPL, ARSL, TOP3B, IDS,
CHRNB3, AFF2, STRA8, ZNF396, ADAMTS19, H1-1, GALNT9, ARHGEF6, FRMD7, DMRTB1, CBX1, COL4A6, FEM1C, XKRX, EBP, KDM5D, ZNF397, POU3F4, SNX22, ACO1, DAZAP1, DMD, GJD4, CSF2RA, H4C14,
H4C11, H4C15, H4C2, H4C8, H4C9, H4C3, H4C12, H4C4, H4C5, H4C1, H4C6, H4C13, H4C16, CHST7, TGIF2LY, PLCXD1, IL1RAPL1, NR0B1, UBE2A, NXF3, SYCE2, EIF3I, RGMB, PGK2, TMEM185A,
ZNF81, QRSL1, DMRT2, PCDH11X, RPGR, NXF2B, NXF2, ZNF711, APRT, NDST4, ANKRD17, F8, ACP1, PRDM9, UBA1, SLC35F1, OR1L6, USP26, PPP2R3B, HCCS, SPEM1, KDM6A, SETX, HINT1, SMS,
PHKB, MNT, CHML, SLC24A1, WDR45, HSFX1, HSFX2, SERPINA7, DPY30, AMH, ABCD1, TAF7L, SLC41A2, IL3RA, SOHLH2, GPR34, TGIF2LX, TOX, ESRP2, L1CAM, EDA2R, GPRASP1, DDX19B, GDI1, UBE2B,
TFRC, GNRH1, DLG3, RAD51, RANBP17, APPL1, OPHN1, SCMH1, HGS, SOHLH1, PHKA1, AFP, GJB1, AVPR2, MAOB, SMAD5-AS1, AKAP17A, TRIM27, TOPBP1, OCRL, HEMGN, PIGA, USP3, OAT, TEX11,
TRIM46, CDX4, CD34, KHDRBS3, ZIC5, CYLC1, H2AB2, LDOC1, PDE6A, ZFAND5, PRKAG3, ESD, ZKSCAN7, H3-7, FHL1, ARX, TRPM6, KIF21B, PRLR, ADH5, CBX3, H3-3A, H3-3B, CTAG2, RPS6KA3,
PEG3, PAGE5, DUSP9, MMP20, ARSH, XK, HSD17B10, DDX3X, MNX1, MAGT1, PIWIL1, RBMY1F, H2AC20, H2AC18, H2AC19, PORCN, PHC2, DRD3, SOX8, B4GALT1, TBL1Y, CCNY, PRORP, TNXB, CCNB3,
SARNP, DNMT3L, HTR2C, CROCC, STAG3, RSPO1, WLS, VPS13A, IPO4, UBE2H, TPI1, MID1, NOVA1, MACROH2A2, CYBB, COL4A4, FGF9, CDYL, RBMY1J, TRMT10C, RHD, ENAM, RP2, CAPG, BEGAIN,
ZNF24, SLC41A1, SDF2, APEX2, UBE2I, BSX, JAML, COL4A3, SPEF2, SLC5A5, KRT72, ACKR1, GGCT, DNASE1L1, SKP1, ALDOB, RPS19, RAB33A, CDK11A, SUMO3, NOL9, WT1, CHRND, FSIP1, WAC,
BCR, POLN, PITX1, ELP4, SUMO2, ZMIZ1, WDR36, MAEL, FOXE1, SIM2, GK, BEX1, SLC12A2, SUMF2, BEX2, ZBTB48, HLA-C, SYCE1, PHF8, ALDH4A1, GGA1, PGD, ZIC3, ESCO2, ABO,
ARHGAP6, KAT6A, TUFT1, H2AJ, H2AC7, H2AC17, H2AC14, H2AC12, H2AC11, PAX1, GATA4, RHCE, HSD17B4, H2AC4, H2AC8, RNF8, H2AZ2, ECEL1, H2AB1, KRTAP1-3, IRAG2, SHROOM2, WASH6P, PPP1R10, THEM4,
TAX1BP1, MED15, CTCF, TAFAZZIN, AGTR2, SLC25A31, SPIN1, AQP2, REC8, SLC9A7, UBL4A, COG6, F8A1, F8A2, DOCK11, RPL37, PRKCI, UBR2, HBE1, F13B, SHBG, ARHGEF7, SF3A1, GIT2, NTRK2,
NR2F1, SAP30, SATB2, NIPBL, UBE2N, ST3GAL4, SART1, AFM, CCR8, ATRX, POLB, ELL2, ZFR, RFK, NF2, TULP1, CBX2, TRIM9, PAK3, UXT, APTX, HTR1F, ANAPC10, SIN3B, SYCP2,
MDC1, CR1, PHC1, SCAMP1, CHD4, PLAA, CHD1L, MLH3, GALR1, ACO2, GADD45G, H1-6, PCSK1, CBX5, SMC6, PIAS2, KLF6, CHD3, ADGRV1, PCGF2, GHR, NR6A1, FKBP6, PIAS3, VIPR1,
IRF4, SATB1, EXOC2, SMC5, MSH4, HNRNPU, NRGN, STXBP3, PIAS1, ERAP1, MTM1, DYRK1A, B4GALT6, CDK7, PRB3, TSPAN7, CFP, CYLD, HSD17B1P1, TRPC4, TRPM7, ACSL4, GNRHR, NHS, RAD9A,
NLGN3, HVCN1, TMOD3, MPP3, RAD18, ADSL, KRTAP1-1, ZNF222, SH3GL2, FBN2, DSG4, PIGT, KCNK6, ERV3-1, GGN, TMC1, CFB, GPR143, RAB5A, BCOR, TCOF1, MUSK, PQBP1, FSHB, PLP1,
CLDN2, HERC2, FGA, FSCN1, GNAS, PHB2, PDLIM3, SUMO1, SLX4, MCRS1, AMHR2, NDUFA1, DHCR7, IL9, INCENP, WNT7B, HEXA, VAMP7, TPH2, HIPK3, NRCAM, OGT, HLA-DRB1, GRM8, PAX9,
KCNQ4, CRLF1, DUX4L6, WDR20, LARS1, MRPL12, SRM, THRA, HLA-DPB1, ERAS, HBG2, GLUD2, TPD52, DNAH9, OCM, FST, DIAPH2, DNMT3A, OCM2, IFNA21, VSX1, XRCC6, CPS1, PNMA1, FOSL1,
CHD7, SUV39H1, SMC3, TNMD, CHM, KIT, DRD2, OFD1, MC1R, BIRC2, ESX1, TAF11, HLA-DRB5, PRSS21, INSL3, XIAP, KEL, TOP3A, CSTF2, COL11A2, MTHFR, HLA-DRB4, BIRC3, CDR2, TAF1,
CD68
